Dengue virus 4 membrane glycoprotein M (gene: flavivirus polyprotein)
Homo sapiens, Enrichr library Virus-Host PPI P-HIPSTer 2020

Set type: human proteins that interact, or are predicted to interact, with a virus or viral protein
Resource: http://phipster.org/

Genes (27):
YWHAH, STX4, YWHAB, FN1, HBQ1, APP, TLN1, YWHAZ, HSPA8, ACTB, EP300, NPM1, STAT3, YWHAE, RAD23B, SFN, STX3, PKN2, HSPA5, YWHAG, ACTA1, YWHAQ, UBC, ZSCAN10, STAT2,
CTNNB1, BAIAP2
